# adherens junction maintenance

Organism: Danio rerio
Source: Gene Ontology annotations
Aspect: biological process
Evidence codes: IBA biological aspect of ancestor; IGI genetic interaction; IMP mutant phenotype

The maintenance of an adherens junction. An adherens junction is a cell-cell junction composed of the epithelial cadherin-catenin complex at which the cytoplasmic face of the plasma membrane is attached to actin filaments.

Genes annotated directly (8):
- afdnb (afadin, adherens junction formation factor b): involved in, IBA
- cdh1 (cadherin 1, type 1, E-cadherin (epithelial)): acts upstream of or within, IMP PMID:19278297
- jupa (junction plakoglobin a): involved in, IMP PMID:19101534
- prkci (protein kinase C, iota): acts upstream of or within, IMP PMID:11591316
- fyna (FYN proto-oncogene, Src family tyrosine kinase a): acts upstream of or within, IGI with yes1 PMID:26860872
- yes1 (YES proto-oncogene 1, Src family tyrosine kinase): acts upstream of or within, IGI with fyna PMID:26860872
- ctnna1 (catenin alpha 1): involved in, IMP PMID:27612508
- inavaa (innate immunity activator a): involved in, IBA

Further genes annotated to more specific terms (1):
plekha7a

Identifier: GO:0034334
Parent terms: is a adherens junction organization; is a cell-cell junction maintenance
Child terms with annotated genes: zonula adherens maintenance (1)
